# Gastrointestinal Motility Disorders

Organism: Rattus norvegicus
Source: Rat Genome Database disease ontology annotations
Evidence codes: ISO sequence orthology

Disorders affecting the motor function of any segment of the GASTROINTESTINAL TRACT from ESOPHAGUS to RECTUM.

Genes annotated directly (1):
- Hdac8 (histone deacetylase 8): ISO PMID:16771768

Further genes annotated to more specific terms (190):
Asxl1 Rad21 Slc35a2 Ppfia3 Hivep2 Dync2i1 Scn2a Pgap3 Cited2 Chd7 Ugp2 Zc4h2 Mapk8ip3 Alg1 Ebf3 Snap25 Kcnh1 Braf Pcgf2 Dnmt3a Pla2g6 Npr2 Tgds Rbbp5 Pqbp1
Taf1 Col1a1 Cenpc Gck Kcnq3 Frrs1l Cbl Abl1 Polr3a Shank3 Afg3l2 Vipr1 Cdkl2 Tbcd Smc1a Fgd1 Scn8a Ankrd11 Gnb2 Grin2a Ap4s1 Tuba1a Col1a2 Slc20a2 Pacs1
Rai1 Mpo Eif5a Efemp1 Brwd3 Mipep Pogz Ngly1 Ogt Zbtb20 Sftpc RT1-Bb Madd Kdm5b Champ1 Ccl26 Gmppa Neb Bud13 Tgfb2 Nsd2 Erf Kmt2a Tp63 Gucy1a1
Rac3 Lama1 Armc9 Col5a1 Aff2 Alg8 Pprc1 Nmnat1 Sptbn4 Gch1 Mtor Phip Foxg1 Sdhd Arid1b Upf3b Abcc9 Megf10 Foxp1 Slc16a2 Myo15a Tlr2 Pepd Tac1 Wdr81
Gatad2b Mettl23 Rac1 Fbn1 Slc6a8 Gria3 Hnrnpk Abat Npc1 Dnm1l Chrnb2 Mbtps2 Dnase1l3 Eftud2 Nf1 Kras Dhx9 Tbck Nexmif Ptpn11 Nono Kat6a Eif2s3 Ypel3 Deaf1
Ptgs2 Grin2b Pmp22 Aaas Arid1a Myo6 Actl6a Notch2 Kcnq2 Grin1 Tcf4 Sh3bp4 Htra1 Crebbp C3 Alpl Atn1 Kcna1 Ercc4 Wdr44 Brpf1 Mtfmt Ctcf Clcn4 Hadhb
Plaa Atp1a3 Zbtb18 Dnah11 Zfp469 Nalcn RT1-Ba Spop Lmna Cldn5 Slc12a2 Cacna1a Ptger2 Las1l Il1rapl1 Mks1 Dscam Ddx3x Chd4 Pura Dyrk1a Gdi1 Rbbp8 Frmpd4 Slc18a2
Spry2 Pla2g2a Smarca4 Nfasc Rps6ka3 Csnk2a1 Stxbp1 Pik3ca Kat6b Hcfc1 Nos1 Asxl3 Rfc1 Rph3a Cacna1e

Identifier: DOID:9000924
Parent terms: is a gastrointestinal system disease
Child terms with annotated genes: dyskinesia of esophagus (191)
